Organism: Homo sapiens
Source: Enrichr library ClinVar 2025
Set type: genes associated with a disease
Resource: https://www.ncbi.nlm.nih.gov/clinvar/

Genes (15):
AHDC1, ANKRD11, ARFGEF1, ASXL1, ATP1A3, DYNC1H1, GNB5, GRIN2B, H3-3B, MECP2, PQBP1, PRR12, PURA, SPTBN5, UNC13A

Gene list: DELAYED SPEECH AND LANGUAGE DEVELOPMENT
